'de novo' actin filament nucleation
Mus musculus, Gene Ontology annotations

The actin nucleation process in which actin monomers combine in the absence of any existing actin filaments; elongation of the actin oligomer formed by nucleation leads to the formation of an unbranched filament.

Identifier: GO:0070060
Parent terms: is a actin nucleation
Aspect: biological process
Evidence codes: IBA biological aspect of ancestor; IDA direct assay

Genes annotated directly (1):
- Jmy (junction-mediating and regulatory protein): involved in, IDA PMID:19287377; IBA
